PD082779
Homo sapiens, Probes & Drugs

Targets (4):
- SLC2A1 (solute carrier family 2 member 1): biochemical pActivity 6.0
- HT1: biochemical pActivity 6.21
- LMGT2: biochemical pActivity 6.16
- DHFR (dihydrofolate reductase): biochemical pActivity 10.0
